# Armfield syndrome

Organism: Danio rerio
Source: Alliance of Genome Resources disease annotations
Evidence codes: IEA electronic annotation

A syndromic X-linked intellectual disability characterized by intellectual disability, short stature, seizures, and small hands and feet and in some cases cleft palate or cataracts/glaucoma that has material basis in variation in the chromosomal region Xq28.

Associated genes (1):
- fam50a (family with sequence similarity 50 member A): implicated via orthology, IEA based on FAM50A (Hsa)

Identifier: DOID:0050764
Synonyms: Armfield X-Linked Mental Retardation Syndrome; FAM50A-RELATED CONDITION; Mental Retardation, X-Linked, Armfield Type; MRXSA; X-linked intellectual disability, Armfield type; X-linked mental retardation syndrome, Armfield type
Parent terms: is a syndromic X-linked intellectual disability; is a syndrome
